Organism: Gallus gallus
Source: Gene Ontology annotations
Aspect: biological process
Evidence codes: IEA electronic annotation; ISS sequence or structural similarity

Genes annotated directly (1):
- GATA3 (GATA binding protein 3): involved in, ISS; IEA

Genes annotated directly: involved in, IEA (6):
PRKCZ, IL33R, CRLF2, PDE4D, RARA, IL1RAP

GO term: positive regulation of interleukin-5 production
Any process that activates or increases the frequency, rate, or extent of interleukin-5 production.
Identifier: GO:0032754
Synonyms: positive regulation of IL-5 production; up regulation of interleukin-5 production; up-regulation of interleukin-5 production; upregulation of interleukin-5 production
Parent terms: is a positive regulation of cytokine production; is a regulation of interleukin-5 production
Regulates: positively regulates interleukin-5 production
